Relations of Homo sapiens LRRCC1 in curated interaction databases, through Pathway Commons

LRRCC1 interacts with ACTN3 (IntAct/BioGRID) [PMID 28514442, 33961781]; ANKRD13A (BioGRID) [PMID 33961781]; ATP1A4 (IntAct/BioGRID) [PMID 28514442, 33961781]; ATP2A1 (IntAct/BioGRID) [PMID 28514442, 33961781]; ATP2A3 (IntAct/BioGRID) [PMID 28514442, 33961781]; C14orf119 (IntAct) [PMID 16169070]; CAPNS1 (IntAct) [PMID 16169070]; CDC5L (IntAct) [PMID 31413325]; CEP131 (IntAct/BioGRID) [PMID 28514442, 33961781]; DISC1 (IntAct) [PMID 31413325]; FADD (IntAct) [PMID 16169070]; FBXO28 (IntAct/BioGRID) [PMID 28514442, 33961781]; KIF7 (IntAct/BioGRID) [PMID 28514442, 33961781]; MED4 (IntAct/BioGRID) [PMID 28514442, 33961781]; MIB1 (IntAct/BioGRID) [PMID 28514442, 33961781]; MYH7B (IntAct/BioGRID) [PMID 28514442, 33961781]; NDC80 (BioGRID) [PMID 34079125]; NIN (BioGRID) [PMID 28718761]; NRIP1 (IntAct) [PMID 35914814]; PCM1 (IntAct/BioGRID) [PMID 26638075, 28514442, 33961781, 34079125]; PIBF1 (IntAct/BioGRID) [PMID 28514442, 33961781]; POTEE (IntAct/BioGRID) [PMID 28514442, 33961781]; RET (BioGRID) [PMID 26638075, 28514442, 33961781, 34079125]; RYBP (IntAct) [PMID 34316702]; SCRIB (IntAct) [PMID 23853584].
LRRCC1 interacts with SKA3 (IntAct/BioGRID) [PMID 28514442, 33961781]; SLC25A31 (BioGRID) [PMID 33961781]; STRIP1 (IntAct/BioGRID) [PMID 28514442, 33961781]; STRN (IntAct/BioGRID) [PMID 28514442, 33961781]; TRAF3IP1 (IntAct) [PMID 31413325]; TRIM25 (IntAct) [PMID 23853584]; TUBA3C (IntAct/BioGRID) [PMID 28514442, 33961781]; TUBA3D (IntAct) [PMID 28514442]; WWOX (BioGRID) [PMID 30619736].